Organism: Homo sapiens
Source: miEAA, miRPathDB GO Biological process mature

microRNAs (16):
hsa-miR-128-1-5p, hsa-miR-145-5p, hsa-miR-184, hsa-miR-185-5p, hsa-miR-205-5p, hsa-miR-22-3p, hsa-miR-223-3p, hsa-miR-29a-3p, hsa-miR-29b-3p, hsa-miR-29c-3p, hsa-miR-30a-3p, hsa-miR-30c-5p, hsa-miR-34a-3p, hsa-miR-378a-3p, hsa-miR-429, hsa-miR-96-5p

microRNA set: monocyte differentiation
